# Legionnaires' disease

Organism: Homo sapiens
Source: Rat Genome Database disease ontology annotations
Evidence codes: EXP inferred from experiment; IAGP association of genotype and phenotype; IEP expression pattern; ISO sequence orthology

A legionellosis that is characterized by severe form of infection producing pneumonia. Symptoms include fever, chills, and cough.

Genes annotated directly (16):
- ADA (adenosine deaminase): IEP PMID:9255891
- CX3CL1 (C-X3-C motif chemokine ligand 1): ISO PMID:16113250
- CXCL1 (C-X-C motif chemokine ligand 1): ISO PMID:11254553
- CXCL2 (C-X-C motif chemokine ligand 2): ISO PMID:11254553
- CXCL5 (C-X-C motif chemokine ligand 5): ISO PMID:11254553
- CXCL6 (C-X-C motif chemokine ligand 6): ISO PMID:11254553
- CXCR2 (C-X-C motif chemokine receptor 2): ISO PMID:11254553
- IFNG (interferon gamma): EXP from CTD PMID:11349020
- IL18 (interleukin 18): ISO PMID:11083766
- MBL2 (mannose binding lectin 2): susceptibility, IEP PMID:19073229
- NOD1 (nucleotide binding oligomerization domain containing 1): ISO PMID:20685341
- NOD2 (nucleotide binding oligomerization domain containing 2): ISO PMID:20685341
- TLR5 (toll like receptor 5): EXP from CTD; IAGP from ClinVar; IAGP PMID:14623910; 1 more | susceptibility, IAGP from OMIM
- TLR9 (toll like receptor 9): ISO PMID:18426877
- TNFRSF1A (TNF receptor superfamily member 1A): ISO PMID:18838275
- TNFRSF1B (TNF receptor superfamily member 1B): ISO PMID:18838275

Identifier: DOID:10457
Synonyms: infection by Legionella pneumophilia; legionella; legionella pneumonia; Legionella pneumophila Infection; Legionella pneumophila Infections; legionnaire's disease
Parent terms: is a legionellosis; is a bacterial pneumonia
